Sotos syndrome
Homo sapiens, GenCC gene-disease validity submissions

Identifier: MONDO:0019349

Genes (2):
- APC2 (APC regulator of Wnt signaling pathway 2): supportive (autosomal dominant, Orphanet) PMID:25753423
- NSD1 (nuclear receptor binding SET domain protein 1): definitive (autosomal dominant, ClinGen) PMID:11896389 PMID:12464997; supportive (autosomal dominant, Orphanet) PMID:20301652; definitive (autosomal dominant, G2P) PMID:11896389 PMID:12525543; strong (autosomal dominant, PanelApp Australia) PMID:15942875 PMID:16010675
